Organism: Rattus norvegicus
Source: Gene Ontology annotations
Aspect: biological process
Evidence codes: IBA biological aspect of ancestor; IEA electronic annotation; ISO sequence orthology; ISS sequence or structural similarity

Genes annotated directly (8):
- Slmap (sarcolemma associated protein): involved in, ISS; IBA; ISO
- Limd1 (LIM domain containing 1): involved in, ISS; IBA; IEA; ISO
- Strn3 (striatin 3): involved in, ISS; IEA; ISO
- Strip1 (striatin interacting protein 1): involved in, IBA; IEA; ISO
- Wtip (WT1 interacting protein): involved in, IBA; IEA; ISO
- Strip2 (striatin interacting protein 2): involved in, IBA
- Ajuba (ajuba LIM protein): involved in, ISS; IBA; IEA; ISO
- Dlg5 (discs large MAGUK scaffold protein 5): involved in, IBA; IEA; ISO

Genes annotated directly: involved in, ISO (10):
- Yap1 (Yes1 associated transcriptional regulator)
- Wwc3 (WWC family member 3)
- Sirt1 (sirtuin 1)
- Vgll4 (vestigial-like family member 4)
- Cit (citron rho-interacting serine/threonine kinase)
- Src (SRC proto-oncogene, non-receptor tyrosine kinase)
- Wwc1 (WW and C2 domain containing 1)
- Shank2 (SH3 and multiple ankyrin repeat domains 2)
- Mapk14 (mitogen activated protein kinase 14)
- Ppp2r1a (protein phosphatase 2 scaffold subunit A alpha)

Genes annotated directly: involved in, IEA; ISO (4):
- Map2k3 (mitogen activated protein kinase kinase 3)
- Strn4 (striatin 4)
- Vcp (valosin-containing protein)
- Wwc2 (WW and C2 domain containing 2)

Genes annotated directly: involved in, ISS; ISO (4):
Ppp2ca, Sike1, Mob4, Mark3

GO term: negative regulation of hippo signaling
Any process that stops, prevents, or reduces the frequency, rate or extent of hippo signaling.
Identifier: GO:0035331
Synonyms: negative regulation of hippo signaling pathway
Parent terms: is a regulation of hippo signaling; is a negative regulation of intracellular signal transduction
Regulates: negatively regulates hippo signaling
